# MP_INCREASED_VOLUMETRIC_BONE_MINERAL_DENSITY

Organism: Mus musculus
Source: MSigDB 2026.2.Mm, Mammalian Phenotype Ontology

increase in the mineral mass per unit volume of bone, the hard, rigid form of connective tissue constituting most of the skeleton of vertebrates and composed chiefly of calcium salts; this is expressed as the amount of mineral per cubic cm of bone (usually in mgHA/cm^3), with results generated from Quantitative computed tomography (QCT) and other tests

Members (6):
- Lgals3 (lectin, galactose binding, soluble 3)
- Col1a2 (collagen, type I, alpha 2)
- Esr1 (estrogen receptor 1 (alpha))
- Ostf1 (osteoclast stimulating factor 1)
- Rab33b (RAB33B, member RAS oncogene family)
- Ackr1 (atypical chemokine receptor 1)

Exact source: MP:0013615
